# guanosine deoxyribonucleotides de novo biosynthesis I

Organism: Saccharomyces cerevisiae
Source: YeastCyc, ConsensusPathDB

Genes (7):
YNK1 TRX2 TRX1 RNR4 RNR2 RNR1 TRX3
